Organism: Homo sapiens
Source: Harmonizome dataset PFOCR Pathway Figure Associations 2024
Set type: pathway
Association: protein-pathway associations extracted from figures in published literature
Measurement: association by literature curation

Genes (12):
SMAD3, SMO, SMAD2, PIEZO1, DLX5, TNF, CTNNB1, RUNX2, SUFU, SAMD3, APC, MSC

Gene list: PMC10950953__F4
Immune cells interacted with jaw stem cells by signaling pathways (Pathway Figure Optical Character Recognition, )
Study: PMC10950953
Link: https://pfocr.wikipathways.org/figures/PMC10950953__F4.html
